Gene set: TG(20:2n6/18:2(9Z,12Z)/20:4(8Z,11Z,14Z,17Z))
Species: Homo sapiens
Database: Harmonizome dataset HMDB Metabolites of Enzymes
Link: http://www.hmdb.ca/metabolites/HMDB53467
Set type: metabolite
Association: protein-metabolite associations by manual literature curation
Measurement: association by literature curation

Genes (34):
APOA1, APOA4, APOA5, APOB, APOC3, APOE, CD36, CEL, CES1, CETP, CPT1A, CPT1B, CPT2, DGAT1, DGAT2, LIPA, LIPC, LIPE, LIPF, LIPG, LPL, MGLL, MOGAT1, MOGAT2, MOGAT3,
MTTP, P4HB, PLB1, PNLIP, PNLIPRP1, PNLIPRP2, PNPLA3, PNPLA4, SLC27A1
